Organism: Rattus norvegicus
Source: Gene Ontology annotations
Aspect: molecular function
Evidence codes: IBA biological aspect of ancestor; IEA electronic annotation; ISO sequence orthology; ISS sequence or structural similarity

Genes annotated directly (2):
- Ddr2: enables, IBA; IEA; ISO
- Ddr1: enables, ISS; IBA; ISO

GO term: protein tyrosine kinase collagen receptor activity
Combining with collagen and transmitting the signal from one side of the membrane to the other to initiate a change in cell activity by catalysis of the reaction: ATP + a protein-L-tyrosine = ADP + a protein-L-tyrosine phosphate.
Identifier: GO:0038062
Synonyms: collagen RTK activity
Parent terms: is a transmembrane receptor protein tyrosine kinase activity; is a collagen receptor activity
